# 4SC-203

Organism: Homo sapiens
Source: DGIdb

Targets (4):
- FLT1 (fms related receptor tyrosine kinase 1): inhibitor; ChEMBL
- FLT3 (fms related receptor tyrosine kinase 3): inhibitor; ChEMBL
- FLT4 (fms related receptor tyrosine kinase 4): inhibitor; ChEMBL
- KDR (kinase insert domain receptor): inhibitor; ChEMBL
